Organism: Homo sapiens
Source: Harmonizome dataset HMDB Metabolites of Enzymes
Set type: metabolite
Association: protein-metabolite associations by manual literature curation
Measurement: association by literature curation

Genes (16):
ACSM1 ACSM2A ACSM2B ACSM3 ACSM4 ACSM5 ACSM6 BCHE HDAC2 HDAC3 HDAC4 HDAC5 HDAC9 PPARG SLC16A1 TNF

Gene set: Butyric acid
A four-carbon straight-chain saturated fatty acid. (Chemical Entities of Biological Interest Ontology, CHEBI_30772)
Link: http://www.hmdb.ca/metabolites/HMDB00039
